# SNARE binding

Organism: Homo sapiens
Source: miEAA, miRPathDB GO Molecular function mature

microRNAs (9):
hsa-miR-1184, hsa-miR-1205, hsa-miR-17-3p, hsa-miR-205-5p, hsa-miR-27a-5p, hsa-miR-3141, hsa-miR-3158-5p, hsa-miR-647, hsa-miR-7854-3p
